protein kinase regulator activity
Saccharomyces cerevisiae S288C, Gene Ontology annotations

Modulates the activity of a protein kinase, an enzyme which phosphorylates a protein.

Identifier: GO:0019887
Parent terms: is a kinase regulator activity
Child terms with annotated genes: protein kinase inhibitor activity (18); cAMP-dependent protein kinase regulator activity (3); cyclin-dependent protein kinase regulator activity (32); protein kinase activator activity (26)
Aspect: molecular function
Evidence codes: IBA biological aspect of ancestor; IDA direct assay; IEA electronic annotation; IMP mutant phenotype

Genes annotated directly (9):
- BIT2 (Bit2p): enables, IBA
- STE50 (Ste50p): enables, IDA PMID:10397774
- CKB2 (casein kinase 2 regulatory subunit CKB2): enables, IMP PMID:11827175; IEA; IBA
- GCN1 (Gcn1p): enables, IMP (has input GCN2) PMID:11101534; IBA
- BIT61 (Bit61p): enables, IBA
- ATG13 (serine/threonine protein kinase regulatory subunit ATG13): enables, IMP PMID:10995454; IDA PMID:22885598; IBA
- SNF4 (AMP-activated serine/threonine-protein kinase regulatory subunit SNF4): enables, IBA
- CKB1 (casein kinase 2 regulatory subunit CKB1): enables, IMP PMID:11827175; IDA (has input CKA1; has input CKA2) PMID:8135547; IEA; IBA
- YPK1 (serine/threonine protein kinase YPK1): enables, IMP PMID:22080611

Further genes annotated to more specific terms (62):
ATG17, BCY1, BEM1, BUR2, CCL1, CDC6, CIP1, CKS1, CLB1, CLB2, CLB3, CLB4, CLB5, CLB6, CLG1, CLN1, CLN2, CLN3, CTK2, CTK3, DBF4, DDC1, DNA2, DPB11, FAR1,
GCN2, GIR2, GPB1, GPB2, HYM1, ISC10, LRE1, LST8, MAK11, MMS21, MOB1, MOB2, PCL1, PCL10, PCL2, PCL5, PCL6, PCL7, PCL8, PCL9, PHO80, PHO81, RHB1, RPP1A, RPP1B,
RPP2A, RPP2B, SIC1, SLI15, SPL2, SPO13, SSK1, SSN8, SSP2, STD1, TFB3, YIH1
